# lamina reticularis

Organism: Homo sapiens
Source: Harmonizome dataset COMPARTMENTS Text-mining Protein Localization Evidence Scores
Set type: cellular component
Association: protein-cellular component associations from automated text-mining of biomedical literature
Measurement: association by text-mining

A layer of the basal lamina that contains collagen fibrils and connects the basal lamina to the underlying connective tissue. (Gene Ontology, GO_0008004)

Genes (20):
- POSTN (periostin)
- MED28 (mediator complex subunit 28)
- RNASE3 (ribonuclease A family member 3)
- COL7A1 (collagen type VII alpha 1 chain)
- NID1 (nidogen 1)
- TGFB1 (transforming growth factor beta 1)
- FGF10 (fibroblast growth factor 10)
- FN1 (fibronectin 1)
- LAMA2 (laminin subunit alpha 2)
- SMC3 (structural maintenance of chromosomes 3)
- CSF2 (colony stimulating factor 2)
- HBEGF (heparin binding EGF like growth factor)
- FGF7 (fibroblast growth factor 7)
- SLC25A16 (solute carrier family 25 member 16)
- IGF1 (insulin like growth factor 1)
- TGFB2 (transforming growth factor beta 2)
- RARA (retinoic acid receptor alpha)
- SDC2 (syndecan 2)
- MMP3 (matrix metallopeptidase 3)
- DAG1 (dystroglycan 1)
